Set: casp9
Organism: Homo sapiens
Source: Harmonizome dataset GeneRIF Biological Term Annotations
Set type: biological term
Association: gene-biological term associations from literature-supported statements describing functions of genes
Measurement: association by literature curation
caspase 9, apoptosis-related cysteine peptidase. This gene encodes a member of the cysteine-aspartic acid protease (caspase) family. Sequential activation of caspases plays a central role in the execution-phase of cell apoptosis. Caspases exist as inactive proenzymes which undergo proteolytic processing at conserved aspartic residues to produce two subunits, large and small, that dimerize to form the active enzyme. This protein can undergo autoproteolytic processing and activation by the apoptosome, a protein complex of cytochrome c and the apoptotic peptidase activating factor 1; this step is thought to be one of the earliest in the caspase activation cascade. This protein is thought to play a central role in apoptosis and to be a tumor suppressor. Alternative splicing results in multiple transcript variants. [provided by RefSeq, May 2013] (NCBI Entrez Gene Database, 842)

Genes (20):
CASP10, BAG5, KAT5, CYP1A1, HNRNPL, CASP8, BCLAF1, TP73, JUN, CASP9, ERCC5, SRSF1, HNRNPU, BCL2L11, AKT1, RUNX3, CASP7, PIK3CG, MAPK14, CASP3
